response to hypoxia
Mus musculus, miEAA, miRPathDB GO Biological process mature

microRNAs (8):
- mmu-miR-151-5p
- mmu-miR-1936
- mmu-miR-3074-2-3p
- mmu-miR-501-5p
- mmu-miR-509-5p
- mmu-miR-5110
- mmu-miR-697
- mmu-miR-713
